ZNF620 (zinc finger protein 620)
Homo sapiens, ChEA3 tissue library, endocrine glands

Content: genes co-expressed with the factor in samples of this tissue

Co-expressed genes (300):
CTD-2666L21.2, ZNF625, PRELID1P1, XRCC2, PHF5A, RP11-371E8.4, MAGEA10, FAM111B, RBL1, NCR3LG1, C9orf152, OR7E94P, GPR3, CDC25A, HELLS, EEF1A1P29, MAGEA12, MYH13, LIN54, SRPK2, ZNF530, UMAD1, KRT18P54, MAGEA1, SUCLA2P2,
LINC02898, ZNF324, RP4-814D15.1, RP11-30H9.1, MAGEA9B, DYRK3, RGS13, AC073091.2, H4C14, HES4, RP11-272L13.4, RP11-39C10.1, RP3-407E4.4, TEX35, RPS2P7, RAD17P2, PDE12, RALGAPA1P1, HACD2, SGTB, PTGS2, AMD1, HOXA5, ZNF44, MAGEC2,
MCM7, TET1P1, ZNF433, RP11-959I15.1, NPAT, ANP32CP, EREG, AKAP9, ZNF852, ZSCAN22, RP11-403B2.10, ZNF887P, ARRDC3, CXCL2, ZNF644, DIP2C-AS1, MAGEA2B, GCNT1P2, CXADR, CHD1, RP11-1070B7.2, SOCS4, RP11-235P11.1, RP11-606P2.1, NAMPTP1,
HRK, ZNF367, RP11-296A18.5, DTL, ZNF441, PCDHB9, CTDSPL2, UQCC5, ZNF627, NUP58, VMA21, RP11-272L13.2, USP37, DSCR4, WDR76, AARD, MAGEA2, GPNMB, RPL7AP65, CFHR3, SLC25A17, KLHL26, SLC19A2, DUTP2, ARF1P3,
YES1, MTND4P32, NPM1P19, TAF9, WDR20, MPC2, ZBTB11, PAGE5, CTBP2P8, SHOX2, HNRNPA1P29, KRTAP19-1, MRPS18BP2, MKLN1, BTF3L4, EZH2, INIP, CRYZP1, H2AC18, NDUFB8P1, ZNF442, RP11-225N10.3, RPL37P6, ZNF625-ZNF20, BUD31,
ZNF695, FRAT2, IL23R, MAGEA3, AC024592.12, GNG12, PAXBP1, PTGER2, PDHA1P1, ATAD2, H2AC15, ZNF680P1, RP11-335E8.1, CD70, SPATA33, CSAG1, RP11-330M2.4, OR4F13P, NOP10, RPL23AP48, VCX3A, RPL21P121, POU6F2, RHOQP1, RP11-406H23.5,
VAPA, POTEH, BAG4, RAB8B, UBE2S, STRIP2, AC002429.5, ZNF14, PLD6, MED9, CCNE2, RP11-673E1.3, RNGTT, ARRDC4, NF1P4, CYCS, CA9, ISL2, SEPTIN7P6, EFL1P2, H4C4, NOCT, IFRD1, XRCC3, RP11-330L19.1,
RP11-18B3.2, SYT1, FANCB, VDAC1P12, DBF4P1, AC002075.3, MCM5, YWHAG, ZSCAN25, LRRTM4, AC009961.2, OBP2A, RPL10L, FANCA, RPL29P29, OCLM, ARL5B, SCML1, OR52E6, GAS2L3, HMGB1P14, KIF24, ISY1, HDGFL1, RPL5P1,
MCM10, USP36, MTND5P26, OTOGL, H2AC16, TIPARP, DDA1, ZNF35, RP11-498E11.2, SERPINB2, MMP16, NEU1, RPS2P32, EPHA5, RBM24, RP11-420K14.6, OR2L1P, RNMT, FERMT2, PVR, RFPL4AP3, RP1-106C24.1, COX7B2, TMEM38B, NAA16,
TOR2A, RPL23AP30, PHB1P12, CTB-152G17.5, PAGE2, PIPSL, HASPIN, DNTTIP2, LBP, RBBP5, B3GNT5, RP11-59E19.3, VGF, GNAT3, H4C3, CTD-2540L5.9, ZNF844, RP11-560A7.1, CNTNAP4, RP4-778K6.1, RASAL2, RBM15, CD320, GNG11, ZNF468,
CEND1, ASF1B, EGFL6, LCORL, PRPF4, RPS5, FSTL5, CCT6A3P, CLDND1, EEF1A1P36, PNP, RP11-290L7.5, THAP12P3, HNRNPMP1, OR52E5, ARHGAP5, SDCBP, ZNF430, CTD-2561J22.2, RP1-274L7.4, VCX3B, RPSAP13, RP11-447G11.1, ARIH2OS, RCOR1,
MTCYBP32, CRLF3, RPS4XP8, LAMTOR3, RP11-1174L13.2, RABGEF1, E2F1, C17orf67, ATAD5, PNRC2, RP11-831H9.11, HBS1L, RP11-74D7.1, KRT12, MTATP6P19, C8orf34, ADCY8, BRI3, AC004980.10, CEP152, HIF1A, MTND2P29, HBP1, AC023128.2, RP11-1012A1.7
